# CDK18 (cyclin dependent kinase 18)

Organism: Homo sapiens
Source: KEA3, PhosphoNetworks.rawKSI library
Content: substrates found on protein microarrays (PhosphoNetworks)

Substrates (182):
ABI2, ANKRD1, ARHGAP20, ASAP3, BCL3, BFAR, BPNT1, CAMKK1, CBX1, CCM2, CD99L2, CHEK1, CHEK2, CHGB, CHIC2, CHRAC1, COPS6, CRY1, CSDE1, CSNK1G2, CSRP3, CTTN, CXXC1, DAZAP1, DDX39A,
DHX29, DNAJB2, DRAM1, DSE, E2F3, EIF4A2, ERCC6L, ERF, ETS1, ETV7, EXOSC7, EZH1, FEV, FGR, FOXN3, FOXP4, GADD45A, GPBP1L1, GRK5, H2BC15, HCLS1, HES1, HIRIP3, HLCS, HNRNPA0,
HOXC6, HSF2BP, HSFX1, HSFY1, ILRUN, IRAK1, JADE1, KCNIP1, KLF7, KLHDC4, KLHL25, LIG1, MAGEA12, MAGEA4, MAGEA9, MAGEB6, MAPK12, MAPK7, MATR3, MBNL3, MDFI, MDM2, MDM4, MIS18BP1, MLX,
MRPL48, MTA1, MXD1, MYRF, NANOS1, NAP1L3, NDUFB4, NEUROD1, NFATC4, NIPBL, NOC2L, NOL7, NPRL2, NUCLEOLIN, NUP107, NUP133, NXF3, OLIG1, ORC1, OTUD7B, PAGE4, PBX2, PDS5A, PER1, PHB2,
PHKG2, PINX1, POLE, POLE3, POLR1D, POLR1H, POLR3D, PPP1R13L, PRDM1, PRIM2, PRKACA, PRKD2, PRPF8, PRR18, PSMA6, PTBP1, PUM1, RAG2, RBM17, RBM46, RCHY1, RELL2, RHOXF2, RPA1, RPA2,
RPS6KA2, RUVBL2, RXRG, SAP30BP, SARS1, SF3B5, SFMBT1, SLC4A1AP, SMAD3, SMYD5, SOX10, SOX30, SRF, SRSF1, SRSF4, SSBP3, SSBP4, SSX4, STK16, SUFU, TAF6, TEAD1, TEAD3, TERF2IP, TFDP1,
THOC1, TLE2, TOX, TREX1, TRIM26, TRIP10, TTF2, UBXN1, UTP18, VAMP3, VAMP4, VHL, WDR45B, WWP1, XPO1, YEATS4, ZBTB44, ZCCHC8, ZCCHC9, ZDHHC11, ZHX1, ZIC4, ZKSCAN3, ZNF32, ZNF410,
ZNF496, ZNF630, ZRANB2, ZSCAN1, ZSCAN18, ZSCAN20, ZYX
